microRNA set: AGCACCA
Species: Rattus norvegicus
Database: miEAA, miRBase Seed family mature

microRNAs (3):
- rno-miR-29a-3p
- rno-miR-29b-3p
- rno-miR-29c-3p
